# HSPA5

Organism: Homo sapiens
Source: miEAA, NPInter mature

microRNAs (56):
hsa-miR-181a-3p, hsa-miR-155-3p, hsa-miR-30b-3p, hsa-miR-93-3p, hsa-miR-30e-3p, hsa-miR-362-3p, hsa-miR-30d-3p, hsa-miR-494-3p, hsa-miR-4262, hsa-miR-629-3p, hsa-miR-4277, hsa-miR-379-3p, hsa-miR-573, hsa-miR-1305, hsa-miR-181c-3p, hsa-miR-4275, hsa-miR-181b-5p, hsa-miR-30a-3p, hsa-miR-3121-3p, hsa-miR-148a-3p, hsa-miR-641, hsa-miR-545-3p, hsa-miR-7-1-3p, hsa-miR-668-3p, hsa-miR-770-5p,
hsa-miR-570-3p, hsa-miR-16-2-3p, hsa-miR-4319, hsa-miR-509-3p, hsa-miR-1200, hsa-miR-3130-3p, hsa-miR-3120-3p, hsa-miR-329-3p, hsa-miR-3529-5p, hsa-miR-199b-3p, hsa-miR-1298-5p, hsa-miR-7-2-3p, hsa-miR-30c-1-3p, hsa-miR-597-5p, hsa-miR-186-3p, hsa-miR-181d-5p, hsa-miR-548s, hsa-miR-195-3p, hsa-miR-384, hsa-miR-125a-3p, hsa-miR-592, hsa-miR-130b-3p, hsa-miR-549a-3p, hsa-miR-16-1-3p, hsa-miR-125b-1-3p,
hsa-miR-603, hsa-miR-3143, hsa-miR-338-3p, hsa-miR-378a-3p, hsa-miR-495-3p, hsa-miR-548x-3p
